Adenoameloblastoma
Homo sapiens, DisGeNET, all sources

UMLS: C0334565
Class: Neoplastic Process

Score below 0.1, mostly text-mined (19):
- MDM2 (MDM2 proto-oncogene)
- TP53 (tumor protein p53)
- AMBN (ameloblastin)
- BCL2 (BCL2 apoptosis regulator)
- BGLAP (bone gamma-carboxyglutamate protein)
- BGN (biglycan)
- BMP2 (bone morphogenetic protein 2)
- BMP4 (bone morphogenetic protein 4)
- CDKN1A (cyclin dependent kinase inhibitor 1A)
- CDKN2A (cyclin dependent kinase inhibitor 2A)
- CTNNB1 (catenin beta 1)
- KRAS (KRas proto-oncogene, GTPase)
- PCNA (proliferating cell nuclear antigen)
- TCEAL1 (transcription elongation factor A like 1)
- FAM30A (family with sequence similarity 30 member A)
- MMRN1 (multimerin 1)
- NSG1 (neuronal vesicle trafficking associated 1)
- H3P16 (H3 histone pseudogene 16)
- H3P10 (H3 histone pseudogene 10)
